Organism: Rattus norvegicus
Source: Rat Genome Database disease ontology annotations
Evidence codes: ISO sequence orthology

Genes annotated directly (1):
- Rarb (retinoic acid receptor, beta): ISO from OMIM; ISO from ClinVar PMID:14973393

Disease: syndromic microphthalmia 12
A syndromic microphthalmia characterized by bilateral microphthalmia, pulmonary hypoplasia, and diaphragmatic hernia that has material basis in compound heterozygous or heterozygous mutation in the RARB gene on chromosome 3p24.2.
Identifier: DOID:0111800
Synonyms: MCOPS12; microphthalmia with or without pulmonary hypoplasia, diaphragmatic hernia, and/or cardiac defects
Parent terms: is a autosomal genetic disease; is a syndromic microphthalmia
